Organism: Homo sapiens
Source: DisGeNET, all sources
Class: Congenital Abnormality

Score 0.3 or more (8):
- FREM2 (FRAS1 related extracellular matrix 2)
- RET (ret proto-oncogene)
- GREB1L (GREB1 like retinoic acid receptor coactivator)
- FRAS1 (Fraser extracellular matrix complex subunit 1)
- BMP4 (bone morphogenetic protein 4)
- UPK3A (uroplakin 3A)
- DSTYK (dual serine/threonine and tyrosine protein kinase)
- FREM1 (FRAS1 related extracellular matrix 1)

Score 0.1 to 0.3 (43):
ANOS1, STS, CDC42, CDK6, DHCR7, PHC1, FGFR3, GATA3, GLI3, PTPN11, STIL, SON, TAF13, TBX1, TNXB, XRCC4, KYNU, COPB2, CEP135, KIF14, SF3B4, CIT, PUF60, CEP152, ANKLE2,
NCAPD3, RTTN, PYCR2, MBTPS2, TMCO1, TRAPPC14, CDK5RAP2, CPAP, KNL1, MCPH1, CEP63, MFSD2A, ERI1, PROKR2, SASS6, ASPM, WDR62, CTU2

Score below 0.1, mostly text-mined (18):
- ACE (angiotensin I converting enzyme)
- RAPGEF5 (Rap guanine nucleotide exchange factor 5)
- AGTR2 (angiotensin II receptor type 2)
- ALB (albumin)
- ENTPD1 (ectonucleoside triphosphate diphosphohydrolase 1)
- CD59 (CD59 molecule (CD59 blood group))
- CTNNB1 (catenin beta 1)
- EGF (epidermal growth factor)
- FGFR1 (fibroblast growth factor receptor 1)
- FOLH1 (folate hydrolase 1)
- FUT2 (fucosyltransferase 2 (H blood group))
- CFH (complement factor H)
- IFNG (interferon gamma)
- LBR (lamin B receptor)
- SERPINA4 (serpin family A member 4)
- PTGS2 (prostaglandin-endoperoxide synthase 2)
- HNF1B (HNF1 homeobox B)
- ADGRG2 (adhesion G protein-coupled receptor G2)

Disease: Unilateral agenesis of kidney
UMLS: C0266294
